Organism: Homo sapiens
Source: TransmiR v3, ChIP-seq

Level 1: binding at a predicted promoter (50):
hsa-mir-7-3, hsa-mir-330, hsa-mir-1184-1, hsa-mir-194-2, hsa-let-7e, hsa-mir-22, hsa-mir-1237, hsa-mir-3175, hsa-mir-139, hsa-mir-6744, hsa-mir-6736, hsa-mir-192, hsa-mir-4449, hsa-mir-3197, hsa-mir-6772, hsa-mir-103a-2, hsa-mir-3960, hsa-mir-548v, hsa-mir-9898, hsa-mir-6775, hsa-mir-4669, hsa-mir-2861, hsa-mir-26b, hsa-mir-3908, hsa-mir-1343,
hsa-let-7g, hsa-mir-4479, hsa-mir-3190, hsa-mir-99b, hsa-mir-4515, hsa-let-7d, hsa-mir-6859-4, hsa-mir-1296, hsa-mir-3680-2, hsa-mir-6752, hsa-let-7a-1, hsa-mir-3619, hsa-let-7b, hsa-let-7f-1, hsa-mir-4306, hsa-mir-1303, hsa-mir-3159, hsa-mir-3128, hsa-mir-335, hsa-mir-12136, hsa-mir-4517, hsa-let-7a-3, hsa-mir-4763, hsa-mir-125a, hsa-mir-6737

Level 2: binding at a promoter supported by high-throughput data (25):
hsa-mir-6825, hsa-mir-5000, hsa-mir-6848, hsa-mir-647, hsa-mir-6776, hsa-mir-3679, hsa-mir-6726, hsa-mir-6505, hsa-mir-1914, hsa-mir-6781, hsa-mir-326, hsa-mir-6847, hsa-mir-3126, hsa-mir-3652, hsa-mir-616, hsa-mir-6890, hsa-mir-6822, hsa-mir-4485, hsa-mir-762, hsa-mir-614, hsa-mir-4287, hsa-mir-6844, hsa-mir-548aw, hsa-mir-5194, hsa-mir-7976

Transcription factor: NR5A2 (nuclear receptor subfamily 5 group A member 2)
